Organism: Homo sapiens
Source: Enrichr library GeDiPNet 2023
Set type: genes associated with a disease
Resource: http://gedipnet.bicnirrh.res.in/

Genes (501):
CYP4F23P, LNCPRESS1, IL6, LTBR, BACH2, HCLS1, CELF2, C2-AS1, AIFM2, CSF2, NOTCH4, TNFSF14, HLA-DPB2, HOXD10, ADORA2A, DDX39B, ANO8, AIF1, CIITA, CDC42EP3, AFF3, LST1, JAZF1, FOXP3, POLR1HASP,
LINC01104, FTO, TMEM179, CAT, TPD52, LCN2, DDX6, GC, MAGI3, SNHG32, IL12RB2, PSMA4, ICOSLG, ATP6V1G2, PHTF1, KIF26B, TNFRSF14, ZKSCAN4, DPP4, RUNX1, TMEM187, DDIT4, TNIP1, CARINH, SDF2L1,
MMP12, NR4A3, PSMB9, CFAP20DC, TRIM39-RPP21, BAG6, HECTD4, GALNT18, MBP, TMPO, FKBP5, WNT16, C2, DCDC2C, MPIG6B, SMIM40, HLA-DOB, ATP6V1G2-DDX39B, LY6G5C, HTD2, CD244, HLA-S, OR5V1, HLA-DRB1, HSD11B1,
DRAIC, MYO18B, SUPT20H, SPSB1, CP, ALOX5, ASB15-AS1, HLA-DPB1, HSD17B8, UBE2L3, BAIAP2L1, RTKN2, CDK5RAP2, DGKQ, GNL1, FADS2, PADI2, MMEL1, HDAC9, COL4A1, LINC02357, SLC6A11, CXCL8, PTK2, AGPAT1,
HLA-DRA, DAXX, PHACTR3, NCF1, SNORA38, DENND1A, GPSM3, COG6, MIF, MECP2, FASLG, HLA-DQA2, CXCL2, IL1B, B3GNT9, CCHCR1, FAS, MAP3K4, CLSTN2, ACAN, FADS1, TXNDC5, HSPA1L, VPS52, CALD1,
TAGAP, VEGFA, LY6G5B, F2, TEC, EHMT2, ACKR3, PSMB8-AS1, BCL2A1, HAPLN1, PSG5, LHX2, RAD51B, STAT4, CD28, PRRT1, HLA-DMB, C6orf47, DDR1-DT, LY6G6D, LINC02196, TNXB, FAM107A, PDE2A, PRICKLE2,
ZNF302, LMNA, CD5, ATF6B, IL1RN, CLEC12A, RPS18, IL18, IL6R, LINC02356, MTHFR, RAVER1, ZNF595, MTCO3P1, TRIM39, ANKRD55, ZFP36L1, ATXN2, TMPOP1, HCP5, PCDH15, TNFAIP2, CSMD3, DNASE1L3, TRIM40,
CCL21, LINC00243, ZDHHC20P2, TRPS1, TAPBP, ASB15, CDSN, PRRC2A, GUCY1B2, RAB14, CUL5, BDKRB2, PRDM1, SLC11A1, FCGR2A, TRIM26BP, MDGA2, HLA-DQB1, LINC00824, CCR3, CCN1, MICB, PLD4, CFAP20DC-AS1, GIN1,
ICAM3, ABCC2, STAG1, LACC1, KIF5A, DKK3, EGFL8, IL2RA, PPIAP9, CDK6, PGBD1, PLCL2, BMP4, TNFAIP3, PRDM16, PTPN11, IL6ST, RIT2, CSNK2B, HCG27, OR12D3, TSBP1, CXCL6, POU3F1, PRKCQ,
CEP89, TRIM10, LINC02571, MTF1, LY6G6C, FLACC1, BCL2L15, BLK, PRORP, GDAP1, LINC00294, RARB, SKIC2, PRR5L, ENO1, AP4B1-AS1, UBDP1, GPANK1, ATAT1, AIRE, CTLA4, RBFOX1, TLR2, ST6GALNAC5, MDC1,
CXCR4, HCG17, HCG22, STS, PPIL4, NFKBIL1, ILF3, NRM, MSH5, NECAB2, GATA3-AS1, IP6K3, RSBN1, IRAK1, GFRA1, CYP21A2, HLA-DRB9, WHR1, ZBTB7C, DDA1, CD83, GABBR1, OR2H2, TNPO3, CYRIB,
LY96, ERICH1, TXNIP, TSPAN5, ABCF1, SGCZ, ISG20, FCRL3, GRK2, RAB8A, EMCN, FPGS, ABCC5, RUNX2, SMTNL2, IL10, MPO, ABCC3, SH3PXD2A, IKZF3, WDFY4, RGMB, IL2RB, HLA-DOA, GSDMB,
N4BP1, PTGS2, HLA-C, PLB1, ABCG2, BTNL2, TSBP1-AS1, MAB21L2, POU5F1, TCF19, HOXD11, COL11A2, CCL8, CCNG2, OS9, REL-DT, SYNGR1, MYL12BP3, HLA-DQB2, MMP10, SUOX, CAV2, WAKMAR2, NONOP2, RPP14,
IRF8, BLTP1, TRIM26, HLA-DQB3, CCL27, NFKBIE, CLIC1, MMP2, RAP2A, ZSCAN26, NAV2, MARCKS, SFTPD, MGARP, STAT1, ATIC, PRKCH, SYNGAP1, HLA-DQA1, TAP2, CASTOR1, GATA3, CLYBL, ENOX1, VPS37C,
CD2, ARID5B, CTIF, GCH1, PRDM10, LINC02341, ZNF679, HLA-DPA1, GABBR2, CCN2, NKAPL, COL11A2P1, RNF5, NEBL, TIMMDC1, EHMT2-AS1, GRK6, TRIM31, DHFR, TMEM235, CD247, ACOXL, LINC02649, RIPOR2, PON1,
NELFE, PDS5A, ITPR3, RASGRP1, IRF5, PTPRC, COL2A1, SPRED2, ETFA, GSDME, BGN, HLA-DPA2, RCAN1, BMP6, TNFRSF11B, PPT2-EGFL8, FBXW8, GPRC5A, RBPJ, PSMB8, C5, PTGS1, RCHY1, MACIR, APOM,
MUCL3, LINC01934, PAPOLA, WDR27, LINC01748, TFPI2, SFTA2, ZNF175, LINC02656, MSI1, RMI2, DDR1, REL, SLC22A4, MDC1-AS1, B3GNT2, PADI4, GPC5, RABEP1, RNASEH2B, NUP88, CD226, SMS, PLEK, IGFBP3,
ADIPOQ, CCR6, DLG2, PPT2, VWA7, TYK2, CD40, LY6G6F, HNRNPA1P2, TRAF6, CSTF3, TLE3, ZPBP2, ETV7-AS1, RPP21, PHF19, PTPN22, CFB, CTSD, HCG18, LINC00452, UBASH3A, SLC44A4, HLA-A, DHX16,
RPL3P2, CNTFR, GGH, PRR12, ELMO1, PPP1R10, PBX2, AGER, TRAF1, RPL37A, HOXD13, LNPEP, MUC22, VARS1, ITGA6, MCCD1, CARD9, SLC25A12, SMG7, ALPK1, TRIM15, AHR, MSH5-SAPCD1, NCF2, LRRC18,
ANXA3, IL23A, PTPN2, TCP11L1, GART, PXK, ATG5, IFNG, CD3E, COXFA4L2, CPA4, ABCC4, PLCL1, ABCB1, HCG9, GDF5, CRP, MICA, UQCC2, PSORS1C1, VARS2, CASP10, TNF, SOD2, NTN1,
HLA-B

Gene list: Rheumatoid Arthritis
